Organism: Xenopus laevis
Source: Alliance of Genome Resources disease annotations
Evidence codes: IEA electronic annotation

Associated genes (1):
- yeats2.L (YEATS domain containing 2 L homeolog): implicated via orthology, IEA based on YEATS2 (Hsa)

Disease: familial adult myoclonic epilepsy 4
A familial adult myoclonic epilepsy that has material basis in heterozygous mutation in the YEATS2 gene on chromosome 3q27.1.
Identifier: DOID:0111693
Synonyms: FAME4; familial cortical myoclonic tremor and epilepsy 4; familial cortical myoclonic tremor with epilepsy 4; FCMTE4; YEATS2-RELATED CONDITION
Parent terms: is a autosomal dominant disease; is a familial adult myoclonic epilepsy
